Cell type: Blood Vessel Endothelial Cell, lymph node
Species: Homo sapiens
Database: Human Reference Atlas ASCT+B tables
Located in: Arteriole; Venule; capillaries of lymph node; High Endothelial Venule; Lymphatic Artery; Hilar Vein
Organ: lymph node
References: Park SM, Angel CE, McIntosh JD, Mansell C, Chen CJ, Cebon J, Dunbar PR. Mapping the distinctive populations of lymphatic endothelial cells in different zones of human lymph nodes. PLoS One. 2014 Apr 14;94:e94781. https://doi.org/10.1371/journal.pone.0094781. Erratum in: PLoS One. 2014;98:e106814. Mansell, Claudia M [corrected to Mansell, Claudia J]. PMID: 24733110; PMCID: PMC3986404.; https://doi.org/10.1371/journal.pone.0094781; Pusztaszeri MP, Seelentag W, Bosman FT. Immunohistochemical expression of endothelial markers CD31, CD34, von Willebrand factor, and Fli-1 in normal human tissues. J Histochem Cytochem. 2006 Apr;544:385-95. https://doi.org/10.1369/jhc.4A6514.2005. Epub 2005 Oct 18. PMID: 16234507.; https://doi.org/10.1369/jhc.4A6514.2005; Girard JP, Moussion C, F√∂rster R. HEVs, lymphatics and homeostatic immune cell trafficking in lymph nodes. Nat Rev Immunol. 2012 Nov;1211:762-73. https://doi.org/10.1038/nri3298. Epub 2012 Sep 28. PMID: 23018291.

Gene markers (19):
HLA-DRA, PLVAP, CD209, CCL14, HLA-DPA1, MARCO, CD74, CD34, CD300LG, EMCN, ICAM1, NECTIN2, SPARCL1, HLA-DRB1, ACKR1, CAV1, ESAM, HLA-DPB1, JAM2

Protein markers (15):
CD144+, CD31+, NTAN1, CX40+, Collagen IV+, CD34+, PROX-1-, CD123+, ICAM1+, CD59+, Podoplanin-, Endomucin+, Smooth Actin Muscle+, CD105+, Flt1+
